Gene list: proteindna
Species: Homo sapiens
Database: Harmonizome dataset GeneRIF Biological Term Annotations
Set type: biological term
Association: gene-biological term associations from literature-supported statements describing functions of genes
Measurement: association by literature curation

Genes (30):
RUNX2, LMNB2, HIF1A, POLB, TERT, MPG, TOP1, RFC1, RAD51, RPA1, WRN, NRGN, SP3, SOX2, ERCC6, BRCA1, PCBP1, CLSPN, EGR1, MYC, ZDHHC16, PPARG, ETS2, HOXB1, FOSB,
SRY, ARNT, MGMT, BRIP1, SP1
